Organism: Homo sapiens
Source: TransmiR v3, ChIP-seq

Level 1: binding at a predicted promoter (150):
- hsa-mir-6724-4
- hsa-mir-1199
- hsa-mir-6889
- hsa-mir-3180-2
- hsa-mir-3128
- hsa-mir-4736
- hsa-mir-27a
- hsa-mir-6080
- hsa-mir-6724-3
- hsa-mir-181c
- hsa-mir-1301
- hsa-mir-5787
- hsa-mir-1260b
- hsa-mir-5704
- hsa-mir-548n
- hsa-mir-92b
- hsa-mir-3945
- hsa-mir-12124
- hsa-mir-4301
- hsa-mir-3648-1
- hsa-mir-342
- hsa-mir-4530
- hsa-mir-10398
- hsa-mir-1302-3
- hsa-mir-3064
- hsa-mir-582
- hsa-mir-6720
- hsa-mir-663a
- hsa-mir-4674
- hsa-mir-6893
- hsa-mir-661
- hsa-mir-9903
- hsa-mir-4687
- hsa-mir-125a
- hsa-mir-6742
- hsa-mir-6724-1
- hsa-mir-3678
- hsa-mir-10396b
- hsa-mir-139
- hsa-mir-7161
- hsa-mir-6822
- hsa-mir-5680
- hsa-mir-6835
- hsa-mir-4802
- hsa-mir-29b-2
- hsa-mir-4515
- hsa-mir-7-3
- hsa-mir-196a-1
- hsa-mir-5690
- hsa-mir-11401
- hsa-mir-4285
- hsa-mir-2682
- hsa-mir-153-1
- hsa-mir-3714
- hsa-mir-3137
- hsa-mir-4442
- hsa-mir-6813
- hsa-mir-548t
- hsa-mir-5047
- hsa-let-7e
- hsa-mir-8065
- hsa-mir-1302-2
- hsa-mir-8072
- hsa-mir-8057
- hsa-mir-1208
- hsa-mir-6879
- hsa-mir-24-2
- hsa-mir-5194
- hsa-mir-7846
- hsa-mir-10a
- hsa-mir-3188
- hsa-let-7b
- hsa-mir-3686
- hsa-mir-5002
- hsa-mir-12136
- hsa-mir-6740
- hsa-mir-640
- hsa-mir-6784
- hsa-mir-4452
- hsa-mir-10401
- hsa-mir-99b
- hsa-mir-6785
- hsa-mir-5087
- hsa-mir-330
- hsa-mir-4517
- hsa-mir-4437
- hsa-mir-1182
- hsa-mir-4747
- hsa-mir-4256
- hsa-mir-6083
- hsa-mir-371b
- hsa-mir-4659b
- hsa-mir-3921
- hsa-mir-3161
- hsa-mir-4746
- hsa-mir-5698
- hsa-mir-4763
- hsa-mir-3605
- hsa-mir-10396a
- hsa-mir-5571
- hsa-mir-581
- hsa-mir-551a
- hsa-mir-6724-2
- hsa-mir-6880
- hsa-mir-29c
- hsa-mir-3619
- hsa-mir-568
- hsa-mir-6791
- hsa-mir-12129
- hsa-mir-7706
- hsa-mir-6859-2
- hsa-mir-378i
- hsa-mir-6796
- hsa-mir-3158-2
- hsa-mir-6511a-2
- hsa-mir-4793
- hsa-mir-3927
- hsa-mir-4645
- hsa-mir-1302-10
- hsa-mir-7855
- hsa-mir-422a
- hsa-mir-3648-2
- hsa-mir-486-1
- hsa-mir-23a
- hsa-mir-6775
- hsa-mir-6770-2
- hsa-mir-4470
- hsa-mir-4796
- hsa-mir-181d
- hsa-mir-648
- hsa-mir-744
- hsa-mir-4794
- hsa-mir-4709
- hsa-let-7i
- hsa-mir-548ac
- hsa-mir-9-3
- hsa-mir-1234
- hsa-mir-7107
- hsa-mir-135b
- hsa-mir-1303
- hsa-mir-8078
- hsa-let-7a-3
- hsa-mir-4667
- hsa-mir-5186
- hsa-mir-3202-1
- hsa-mir-7973-2
- hsa-mir-6132
- hsa-mir-548d-2
- hsa-mir-5696
- hsa-mir-6090

Level 2: binding at a promoter supported by high-throughput data (78):
- hsa-mir-591
- hsa-mir-4651
- hsa-mir-3134
- hsa-mir-4632
- hsa-mir-4673
- hsa-mir-3973
- hsa-mir-765
- hsa-mir-3662
- hsa-mir-5682
- hsa-mir-6859-3
- hsa-mir-4671
- hsa-mir-7848
- hsa-mir-4663
- hsa-mir-6502
- hsa-mir-4306
- hsa-mir-6859-1
- hsa-mir-4722
- hsa-mir-6803
- hsa-mir-1200
- hsa-mir-1296
- hsa-mir-3115
- hsa-mir-4499
- hsa-mir-3684
- hsa-mir-6794
- hsa-mir-4523
- hsa-mir-5001
- hsa-mir-378e
- hsa-mir-4424
- hsa-mir-939
- hsa-mir-5009
- hsa-mir-578
- hsa-mir-6881
- hsa-mir-4784
- hsa-mir-4728
- hsa-mir-1908
- hsa-mir-4257
- hsa-mir-148b
- hsa-mir-5006
- hsa-mir-1227
- hsa-mir-576
- hsa-mir-6874
- hsa-mir-223
- hsa-mir-6849
- hsa-mir-6741
- hsa-mir-6165
- hsa-mir-7111
- hsa-mir-3150a
- hsa-mir-6789
- hsa-mir-5588
- hsa-mir-6781
- hsa-mir-6516
- hsa-mir-620
- hsa-mir-1253
- hsa-mir-4518
- hsa-mir-4451
- hsa-mir-4646
- hsa-mir-6804
- hsa-mir-4480
- hsa-mir-4639
- hsa-mir-4500
- hsa-mir-6802
- hsa-mir-4644
- hsa-mir-4485
- hsa-mir-5697
- hsa-mir-6848
- hsa-mir-1273d
- hsa-mir-5094
- hsa-mir-455
- hsa-mir-1302-11
- hsa-mir-5193
- hsa-mir-2110
- hsa-mir-5581
- hsa-mir-4707
- hsa-mir-4700
- hsa-mir-621
- hsa-mir-6891
- hsa-mir-95
- hsa-mir-548am

Transcription factor: BRD7 (bromodomain containing 7)
